Organism: Sus scrofa
Source: Gene Ontology annotations
Aspect: biological process
Evidence codes: IEA electronic annotation; ISS sequence or structural similarity

Genes annotated directly (1):
- HSD17B8 (hydroxysteroid 17-beta dehydrogenase 8): involved in, IEA; ISS

Genes annotated directly: involved in, IEA (6):
- PKD1 (polycystin 1, transient receptor potential channel interacting)
- KRT10 (keratin 10)
- KRT1 (keratin 1)
- CPSF7 (cleavage and polyadenylation specific factor 7)
- RRM1 (ribonucleotide reductase catalytic subunit M1)
- FARSA (phenylalanyl-tRNA synthetase subunit alpha)

GO term: protein heterotetramerization
The formation of a protein heterotetramer, a macromolecular structure consisting of four noncovalently associated subunits, of which not all are identical.
Identifier: GO:0051290
Synonyms: protein heterotetramer assembly; protein heterotetramer biosynthesis; protein heterotetramer biosynthetic process; protein heterotetramer formation
Parent terms: is a protein tetramerization; is a protein heterooligomerization
